Clubbing
Homo sapiens, Human Phenotype Ontology gene annotations

Broadening of the soft tissues (non-edematous swelling of soft tissues) of the digital tips in all dimensions associated with an increased longitudinal and lateral curvature of the nails.

Identifier: HP:0001217
Synonyms: Clubbing of fingers and toes; Digital clubbing
Parent terms: is a Abnormal digit morphology
Child terms with annotated genes: Clubbing of fingers (40); Clubbing of toes (32)

Genes with this phenotype in their diseases (103):
- AARS1 (alanyl-tRNA synthetase 1): Trichothiodystrophy (ORPHA:33364, occasional)
- ABCA12 (ATP binding cassette subfamily A member 12): autosomal recessive congenital ichthyosis 4A (OMIM:601277, 1/15)
- ABCA3 (ATP binding cassette subfamily A member 3): interstitial lung disease due to ABCA3 deficiency (OMIM:610921)
- ACVRL1 (activin A receptor like type 1): telangiectasia, hereditary hemorrhagic, type 2 (OMIM:600376)
- BMPR1A (bone morphogenetic protein receptor type 1A): juvenile polyposis syndrome (OMIM:174900, occasional)
- BRWD1 (bromodomain and WD repeat domain containing 1): Primary ciliary dyskinesia (ORPHA:244, occasional)
- BTNL2 (butyrophilin like 2): sarcoidosis, susceptibility to, 2 (OMIM:612387)
- CARS1 (cysteinyl-tRNA synthetase 1): Trichothiodystrophy (ORPHA:33364, occasional)
- CCDC39 (coiled-coil domain 39 molecular ruler complex subunit): Primary ciliary dyskinesia (ORPHA:244, occasional)
- CCDC40 (coiled-coil domain 40 molecular ruler complex subunit): Primary ciliary dyskinesia (ORPHA:244, occasional)
- CCNO (cyclin O): Primary ciliary dyskinesia (ORPHA:244, occasional)
- CD55 (CD55 molecule (Cromer blood group)): protein-losing enteropathy (OMIM:226300)
- CDC45 (cell division cycle 45): Meier-Gorlin syndrome 7 (OMIM:617063, 1/15)
- CFAP221 (cilia and flagella associated protein 221): Primary ciliary dyskinesia (ORPHA:244, occasional)
- CFAP298 (cilia and flagella associated protein 298): Primary ciliary dyskinesia (ORPHA:244, occasional)
- CFAP300 (cilia and flagella associated protein 300): Primary ciliary dyskinesia (ORPHA:244, occasional)
- CFAP74 (cilia and flagella associated protein 74): Primary ciliary dyskinesia (ORPHA:244, occasional)
- CFTR (CF transmembrane conductance regulator): Idiopathic bronchiectasis (ORPHA:60033, very rare)
- CLXN (calaxin): Primary ciliary dyskinesia (ORPHA:244, occasional)
- DAW1 (dynein assembly factor with WD repeats 1): Primary ciliary dyskinesia (ORPHA:244, occasional)
- DBR1 (debranching RNA lariats 1): Trichothiodystrophy (ORPHA:33364, occasional)
- DNAAF1 (dynein axonemal assembly factor 1): Primary ciliary dyskinesia (ORPHA:244, occasional)
- DNAAF11 (dynein axonemal assembly factor 11): Primary ciliary dyskinesia (ORPHA:244, occasional)
- DNAAF19 (dynein axonemal assembly factor 19): Primary ciliary dyskinesia (ORPHA:244, occasional)
- DNAAF2 (dynein axonemal assembly factor 2): Primary ciliary dyskinesia (ORPHA:244, occasional)
- DNAAF3 (dynein axonemal assembly factor 3): Primary ciliary dyskinesia (ORPHA:244, occasional)
- DNAAF4 (dynein axonemal assembly factor 4): Primary ciliary dyskinesia (ORPHA:244, occasional)
- DNAAF5 (dynein axonemal assembly factor 5): Primary ciliary dyskinesia (ORPHA:244, occasional)
- DNAAF6 (dynein axonemal assembly factor 6): Primary ciliary dyskinesia (ORPHA:244, occasional)
- DNAH1 (dynein axonemal heavy chain 1): Primary ciliary dyskinesia (ORPHA:244, occasional)
- DNAH11 (dynein axonemal heavy chain 11): Primary ciliary dyskinesia (ORPHA:244, occasional)
- DNAH5 (dynein axonemal heavy chain 5): Primary ciliary dyskinesia (ORPHA:244, occasional)
- DNAH7 (dynein axonemal heavy chain 7): Primary ciliary dyskinesia (ORPHA:244, occasional)
- DNAH9 (dynein axonemal heavy chain 9): Primary ciliary dyskinesia (ORPHA:244, occasional)
- DNAI1 (dynein axonemal intermediate chain 1): Primary ciliary dyskinesia (ORPHA:244, occasional)
- DNAI2 (dynein axonemal intermediate chain 2): Primary ciliary dyskinesia (ORPHA:244, occasional)
- DNAJB13 (DnaJ heat shock protein family (Hsp40) member B13): Primary ciliary dyskinesia (ORPHA:244, occasional)
- DNAL1 (dynein axonemal light chain 1): Primary ciliary dyskinesia (ORPHA:244, occasional)
- DONSON (DNA replication fork stabilization factor DONSON): Meier-Gorlin syndrome 10 (OMIM:621528, 1/1)
- DRC1 (dynein regulatory complex subunit 1): Primary ciliary dyskinesia (ORPHA:244, occasional)
- DRC2 (dynein regulatory complex subunit 2): Primary ciliary dyskinesia (ORPHA:244, occasional)
- DRC4 (dynein regulatory complex subunit 4): Primary ciliary dyskinesia (ORPHA:244, occasional)
- ENG (endoglin): telangiectasia, hereditary hemorrhagic, type 1 (OMIM:187300)
- ERCC2 (ERCC excision repair 2, TFIIH core complex helicase subunit): Trichothiodystrophy (ORPHA:33364, occasional)
- ERCC3 (ERCC excision repair 3, TFIIH core complex helicase subunit): Trichothiodystrophy (ORPHA:33364, occasional)
- FLNB (filamin B): atelosteogenesis type I (OMIM:108720)
- FLT3LG (fms related receptor tyrosine kinase 3 ligand): immunodeficiency 125 (OMIM:620926, 1/3)
- FOXJ1 (forkhead box J1): Primary ciliary dyskinesia (ORPHA:244, occasional)
- GAS2L2 (growth arrest specific 2 like 2): Primary ciliary dyskinesia (ORPHA:244, occasional)
- GTF2E2 (general transcription factor IIE subunit 2): Trichothiodystrophy (ORPHA:33364, occasional)
- GTF2H5 (general transcription factor IIH subunit 5): Trichothiodystrophy (ORPHA:33364, occasional)
- HLA-DRB1 (major histocompatibility complex, class II, DR beta 1): Autoimmune pulmonary alveolar proteinosis (ORPHA:747, frequent); sarcoidosis (OMIM:181000)
- HPGD (15-hydroxyprostaglandin dehydrogenase): hypertrophic osteoarthropathy, primary, autosomal recessive, 1 (OMIM:259100); isolated congenital digital clubbing (OMIM:119900, 11/11); Pachydermoperiostosis (ORPHA:2796, very frequent)
- HYDIN (HYDIN axonemal central pair apparatus protein): Primary ciliary dyskinesia (ORPHA:244, occasional)
- IL6ST (interleukin 6 cytokine family signal transducer): hyper-IgE recurrent infection syndrome 4, autosomal recessive (OMIM:618523, 1/1)
- IRF1 (interferon regulatory factor 1): immunodeficiency 117 (OMIM:620668, 1/2)
- KRT1 (keratin 1): Epidermolytic palmoplantar keratoderma (ORPHA:2199, frequent)
- KRT16 (keratin 16): Epidermolytic palmoplantar keratoderma (ORPHA:2199, frequent)
- KRT9 (keratin 9): Epidermolytic palmoplantar keratoderma (ORPHA:2199, frequent)
- LIFR (LIF receptor subunit alpha): Stüve-Wiedemann syndrome 1 (OMIM:601559, 3/6)
- LRRC56 (leucine rich repeat containing 56): Primary ciliary dyskinesia (ORPHA:244, occasional)
- MALT1 (MALT1 paracaspase): combined immunodeficiency due to MALT1 deficiency (OMIM:615468, 1/1)
- MARS1 (methionyl-tRNA synthetase 1): severe early-onset pulmonary alveolar proteinosis due to MARS deficiency (OMIM:615486, 8/29)
- MCIDAS (multiciliate differentiation and DNA synthesis associated cell cycle protein): Primary ciliary dyskinesia (ORPHA:244, occasional)
- MPLKIP (M-phase specific PLK1 interacting protein): Trichothiodystrophy (ORPHA:33364, occasional)
- NEK10 (NIMA related kinase 10): Primary ciliary dyskinesia (ORPHA:244, occasional)
- NME5 (NME/NM23 family member 5): Primary ciliary dyskinesia (ORPHA:244, occasional)
- NME8 (NME/NM23 family member 8): Primary ciliary dyskinesia (ORPHA:244, occasional)
- ODAD1 (outer dynein arm docking complex subunit 1): Primary ciliary dyskinesia (ORPHA:244, occasional)
- ODAD2 (outer dynein arm docking complex subunit 2): Primary ciliary dyskinesia (ORPHA:244, occasional)
- ODAD3 (outer dynein arm docking complex subunit 3): Primary ciliary dyskinesia (ORPHA:244, occasional)
- ODAD4 (outer dynein arm docking complex subunit 4): Primary ciliary dyskinesia (ORPHA:244, occasional)
- OFD1 (OFD1 centriole and centriolar satellite protein): Primary ciliary dyskinesia (ORPHA:244, occasional)
- POLA1 (DNA polymerase alpha 1, catalytic subunit): X-linked reticulate pigmentary disorder (OMIM:301220, 3/14)
- POT1 (protection of telomeres 1): pulmonary fibrosis and/or bone marrow failure syndrome, telomere-related, 8 (OMIM:620367, 5/5)
- PRKACB (protein kinase cAMP-activated catalytic subunit beta): cardioacrofacial dysplasia 2 (OMIM:619143, 1/4)
- RNF113A (ring finger protein 113A): Trichothiodystrophy (ORPHA:33364, occasional)
- RNF31 (ring finger protein 31): immunodeficiency 115 with autoinflammation (OMIM:620632, 1/2)
- RPGR (retinitis pigmentosa GTPase regulator): Primary ciliary dyskinesia (ORPHA:244, occasional)
- RSPH1 (radial spoke head component 1): Primary ciliary dyskinesia (ORPHA:244, occasional)
- RSPH3 (radial spoke head 3): Primary ciliary dyskinesia (ORPHA:244, occasional)
- RSPH4A (radial spoke head component 4A): Primary ciliary dyskinesia (ORPHA:244, occasional)
- RSPH9 (radial spoke head component 9): Primary ciliary dyskinesia (ORPHA:244, occasional)
- SCNN1A (sodium channel epithelial 1 subunit alpha): Idiopathic bronchiectasis (ORPHA:60033, very rare)
- SCNN1B (sodium channel epithelial 1 subunit beta): Idiopathic bronchiectasis (ORPHA:60033, very rare)
- SCNN1G (sodium channel epithelial 1 subunit gamma): Idiopathic bronchiectasis (ORPHA:60033, very rare)
- SFTPA1 (surfactant protein A1): interstitial lung disease 1 (OMIM:619611, 2/4)
- SFTPB (surfactant protein B): surfactant metabolism dysfunction, pulmonary, 1 (OMIM:265120)
- SFTPC (surfactant protein C): surfactant metabolism dysfunction, pulmonary, 2 (OMIM:610913, 5/14)
- SLCO2A1 (solute carrier organic anion transporter family member 2A1): hypertrophic osteoarthropathy, primary, autosomal recessive, 2 (OMIM:614441, 5/7); Pachydermoperiostosis (ORPHA:2796, very frequent)
- SMAD4 (SMAD family member 4): juvenile polyposis syndrome (OMIM:174900, occasional); juvenile polyposis/hereditary hemorrhagic telangiectasia syndrome (OMIM:175050, 7/14)
- SMARCAD1 (SNF2 related chromatin remodeling ATPase with DExD box 1): isolated congenital adermatoglyphia (OMIM:136000)
- SPAG1 (sperm associated antigen 1): Primary ciliary dyskinesia (ORPHA:244, occasional)
- SPEF2 (sperm flagellar and cilia associated 2): Primary ciliary dyskinesia (ORPHA:244, occasional)
- STK11 (serine/threonine kinase 11): Peutz-Jeghers syndrome (OMIM:175200)
- STK36 (serine/threonine kinase 36): Primary ciliary dyskinesia (ORPHA:244, occasional)
- TARS1 (threonyl-tRNA synthetase 1): Trichothiodystrophy (ORPHA:33364, occasional)
- TCF4 (transcription factor 4): Pitt-Hopkins syndrome (OMIM:610954, 1/4)
- TTC12 (tetratricopeptide repeat domain 12): Primary ciliary dyskinesia (ORPHA:244, occasional)
- VPS33A (VPS33A core subunit of CORVET and HOPS complexes): mucopolysaccharidosis-plus syndrome (OMIM:617303, 1/2)
- VPS51 (VPS51 subunit of GARP complex): pontocerebellar hypoplasia, type 13 (OMIM:618606, 1/1)
- ZFX (zinc finger protein X-linked): intellectual developmental disorder, X-linked, syndromic 37 (OMIM:301118, 1/18)
- ZMYND10 (zinc finger MYND-type containing 10): Primary ciliary dyskinesia (ORPHA:244, occasional)

Genes in whose patients this phenotype was looked for and not seen (1):
- KRT10 (keratin 10): congenital reticular ichthyosiform erythroderma (OMIM:609165, 0/1)

Further genes annotated to more specific terms (60):
RAD51 FANCD2 GJB6 RTEL1 EIF2AK4 FANCF ERCC4 DPP9 SLX4 ATP11A PALB2 TGFB1 LRBA IL21 SLC5A6 RAD51C RFWD3 FANCG TERT FANCM PIGL STN1 INTU FANCC HNRNPH1
NLRP3 TLL1 FANCB FAM13A DSP PTEN SLC34A2 SFTPA2 KDM6B PTCRA FAAP100 FANCL PARN UBE2A BRIP1 PTH1R FANCE HSPG2 SMARCA2 FANCI PSMB8 MAD2L2 XRCC2 TERC BRCA1
RHBDF2 RASGRP1 NCKAP1L BRCA2 FANCA FCGR2A JAG1 MUC5B KDM2B UBE2T
